Organism: Homo sapiens
Source: GeneSigDB
Tissue: Stem Cell
Study organism: Human
Platform: affy_U133A
Source paper: PMID 15955831, SuppTable21

Genes (52):
BCAT2, ATF2, SPECC1L, SSBP1, FLNB, TCTA, FKBP2, NAT9, CAD, MATK, JADE3, EHHADH, NMT2, ADGRG1, AHNAK, PTGS2, SPG7, SSBP2, SETD6, MGA, TOE1, SETDB1, PATZ1, SHQ1, SLC35E3,
PACS2, CSTPP1, TARBP2, IGLJ3, FKBP11, RBFA, RIOX2, ZNF248, GEMIN4, MLC1, HYMAI, LMNB2, HIBCH, PRKDC, AGBL5, RCC1, GPD1L, DCTPP1, C6orf62, TMSB15A, DDX27, TELO2, AC026703.1, SLC25A12, API5,
TRMT1, ZNF268

Signature: StemCell_Komor05_58genes
SuppTable 2. Genes continuously regulated during erythropoietic differentiation with continuously decreasing expression
